GO term: insulin receptor signaling pathway
Species: Macaca mulatta
Database: Gene Ontology annotations
Description: The series of molecular signals generated as a consequence of the insulin receptor binding to insulin.
Identifier: GO:0008286
Synonyms: insulin receptor signalling pathway
Parent terms: is a cell surface receptor protein tyrosine kinase signaling pathway; part of cellular response to insulin stimulus
Aspect: biological process
Evidence codes: IBA biological aspect of ancestor; IEA electronic annotation; ISS sequence or structural similarity

Genes annotated directly (2):
- IRS2 (insulin receptor substrate 2): involved in, IEA; IBA
- INSR (insulin receptor): involved in, IBA; IEA; ISS

Genes annotated directly: involved in, IBA; IEA (9):
GPLD1, PDK4, AKT1, IRS4, PIK3R2, CAV2, BCAR3, IRS1, PIK3R1

Genes annotated directly: involved in, IEA (25):
- MTCL2 (microtubule crosslinking factor 2)
- RARRES2 (retinoic acid receptor responder 2)
- FER (FER tyrosine kinase)
- FOXO4 (forkhead box O4)
- AKT2 (AKT serine/threonine kinase 2)
- MAPK3 (mitogen-activated protein kinase 3)
- SOS1 (SOS Ras/Rac guanine nucleotide exchange factor 1)
- RAF1 (Raf-1 proto-oncogene, serine/threonine kinase)
- GRB2 (growth factor receptor bound protein 2)
- APPL1 (adaptor protein, phosphotyrosine interacting with PH domain and leucine zipper 1)
- IGF1 (insulin like growth factor 1)
- SOS2 (SOS Ras/Rho guanine nucleotide exchange factor 2)
- PIK3CA (phosphatidylinositol-4,5-bisphosphate 3-kinase catalytic subunit alpha)
- DNAI1 (dynein axonemal intermediate chain 1)
- APC (APC regulator of WNT signaling pathway)
- RHOQ (ras homolog family member Q)
- HRAS (HRas proto-oncogene, GTPase)
- INS (insulin)
- NDEL1 (nudE neurodevelopment protein 1 like 1)
- GSK3B (glycogen synthase kinase 3 beta)
- PDK2 (pyruvate dehydrogenase kinase 2)
- MAPK1 (mitogen-activated protein kinase 1)
- IGF2 (insulin like growth factor 2)
- C2CD5 (C2 calcium dependent domain containing 5)
- FOXC2 (forkhead box C2)

Genes annotated directly: involved in, IBA (12):
AKT3, GRB14, PIK3R3, IGF1R, GRB10, INSRR, STXBP4, SHC1, SOCS7, F7B371, PDPK1, FOXO1

Shown not to apply (1):
- GRB7 (growth factor receptor bound protein 7): involved in, IBA
